GO term: Atg8-family conjugating enzyme activity
Species: Xenopus laevis
Database: Gene Ontology annotations
Description: Isoenergetic transfer of an Atg8 family modifier from one protein to a phosphatidylethanolamine or phosphatidylserine on a membrane, via the reaction X-Atg8 + Y = Y-Atg8 + X.
Identifier: GO:0141046
Synonyms: APG8 conjugating enzyme activity; Atg8-like conjugating activity
Parent terms: is a ubiquitin-like protein conjugating enzyme activity
Aspect: molecular function
Evidence codes: ISS sequence or structural similarity

Genes annotated directly (1):
- atg3.S (autophagy related 3 S homeolog): enables, ISS
